Organism: Mus musculus
Source: DoRothEA, low-confidence levels D and E
Confidence scale: A (highest, curated) to E (lowest, predicted from motifs or co-expression)

Confidence E, negative mode of regulation (2):
Mapk8 Map2k4

Confidence E, positive mode of regulation (835):
1700028K03Rik, 2310057J18Rik, 3110040N11Rik, 4930562C15Rik, A930018P22Rik, Aadacl3, Abca3, Abcd1, Abhd3, Abi2, Acacb, Acbd6, Ache, Acin1, Acot7, Acsbg2, Actr3b, Adamts13, Adgrl2, Adh4, Agk, Agt, Ahcyl1, Ahi1, Alg9,
Alk, Alpk2, Anapc1, Anapc4, Angptl7, Ankrd12, Ankrd13c, Ankrd45, Ano4, Apba3, Apobec4, Aptx, Aqp1, Arhgap12, Arhgef10l, Arid2, Armc8, Art3, Art4, Artn, Asph, Ate1, Atg4a, Atg4a-ps, Atl2,
Atp11b, Atp2b3, Atp2c1, Atp5mj, Atp5po, Atp7b, Atp8b4, Axin2, Bag2, Baiap2, Banf2, Bard1, Batf, Baz2a, Bbs4, BC051142, BC061212, BC080695, Bcap31, Bclaf1, Bco2, Bmpr1a, Boll, Braf, Brca1,
Brsk1, Brwd1, Bub3, C130073F10Rik, C1qc, C1qtnf3, C7, C87414, C87499, C87977, Cacna1a, Caln1, Capn7, Capstert, Card11, Catsperq, Cbx3, Ccdc117, Ccdc154, Ccdc186, Ccdc30, Ccdc50, Ccdc73, Ccl20, Ccny,
Cct4, Cd164l2, Cd83, Cdc27, Cdh4, Cdk11b, Cdk19, Cdk2, Cdkal1, Cds2, Ceacam20, Cecr2, Celf6, Cenpu, Cep128, Cep295, Cep57, Ces1b, Ces1c, Ces1d, Ces1g, Ces1h, Ces5a, Cfap91, Cfc1,
Cfd, Chaf1b, Chic1, Chmp4b, Cib1, Cipc, Ckap5, Clasp2, Clcn2, Clcn7, Cldn12, Clec3a, Clec4a2, Clec4a3, Clec4a4, Clec4b1, Clec4b2, Clip4, Clu, Cnot2, Cntn1, Cntrl, Cog2, Coq8b, Cpe,
Cpeb1, Cpm, Crabp1, Creb3l3, Cripto, Crtc1, Cry1, Cryab, Cryz, Csnk2a1, Ctbp1, Ctdspl2, Ctsz, Cul1, Cul4a, Cyld, Cyp19a1, Cyp2r1, Cyp4x1, Cyp51, D030056L22Rik, D5Ertd579e, Dact1, Daglb, Dazl,
Dclk3, Dcp1b, Dcun1d4, Ddhd1, Ddhd2, Ddx20, Ddx4, Dennd1a, Dennd6a, Depdc5, Dgke, Dhcr24, Dhx15, Dhx57, Disc1, Dmrtb1, Dnaaf9, Dnah17, Dnaja1, Dnaja2, Dnajb1, Dnajb5, Dnm1l, Dock10, Dok2,
Dpep2, Dph1, Dpysl3, Dscaml1, Dsg1a, Dsg1b, Dsg1c, Dtd1, Dtx4, Dusp10, Dvl3, Dync1i2, Ears2, Ect2, Efcab12, Efemp1, Eid2b, Eif1b, Eif2b5, Eif4a2, Elac2, Eml5, Emsy, Enpp2, Enpp6,
Epcam, Epcip, Epm2aip1, Erap1, Ercc3, Etnk1, Exoc5, F8, Fam107b, Fam193a, Fam204a, Fam76b, Fbln7, Fbxo15, Fbxo21, Fbxo3, Fbxo47, Fbxo7, Fcrl1, Fem1b, Fgd4, Fhip2a, Fnbp1, Fnbp4, Fnip1,
Fos, Foxj1, Foxj2, Fpgt, Frmd4b, Frmd8, Fsbp, Fxr2, Fyttd1, G3bp1, Gapvd1, Gatad2a, Gda, Get1, Gli2, Glis3, Glmn, Glp1r, Glra3, Glt6d1, Gmps, Gna12, Gnal, Gnas, Gnpda2,
Golm1, Golph3l, Golt1b, Gpatch2l, Gpn1, Gpr12, Gpr35, Gprc5b, Gramd1b, Gramd2a, Grk1, Grm7, Gtf2ird2, Gucy2f, Gulp1, H2-Q5, H2-T13, H2az2, Hacd4, Hcfc2, Hif1a, Hikeshi, Hivep3, Hmga1, Hmga1b,
Hmox1, Hnrnpa2b1, Hnrnpdl, Hsp90aa1, Hspa4, Hspa8, Hspb2, Hspd1, Hsph1, Hypk, Ica1l, Ier5, Ifi204, Ifi205, Ifi211, Il17rc, Il18bp, Il2rg, Il31, Inpp5f, Inppl1, Iqsec3, Irak4, Irf4, Iscu,
Itgam, Itih1, Itprid1, Jak3, Jmjd6, Kansl1l, Kat7, Kdm1a, Kdm2a, Kdm4b, Kdm5a, Kdm5d, Kif20b, Kif26b, Klhl7, Kntc1, Kpna1, Krr1, Krt8, Larp1b, Lcn10, Lcn6, Lcp1, Ldlrad4, Lenep,
Lgi3, Lhx8, Lhx9, Limch1, Lingo3, Lix1l, Loxhd1, Lrrc7, Lrrc73, Lrrd1, Lrrfip2, Lrrn2, Lsm11, Lst1, Ltbp4, Lyve1, Magix, Manea, Map3k2, Map3k4, Map3k7, Map4k3, Map4k5, Mapk9, Mat2a,
Mau2, Mbip, Mbnl1, Mcm5, Mecp2, Med4, Med6, Mef2a, Mefv, Mepe, Mest, Mettl14, Mettl23, Mettl8, Mga, Mib1, Micu3, Mier2, Mios, Miso1, Mknk2, Mmp11, Mmp13, Mndal, Mob4,
Morc4, Morf4l1, Morf4l2, Mpnd, Mprip, Mrc1, Mrpl35, Mrps6, Ms4a1, Msi2, Msra, Mta3, Mtmr1, Mtr, Mtrfr, Mybph, Myh9, Myo6, Naa16, Naa25, Naa35, Nadk, Nadk2, Nae1, Nap1l5,
Nasp, Nat1, Nat2, Nat3, Nav3, Ncf4, Ncoa5, Ndfip2, Ndufaf5, Ndufv2, Neb, Necab1, Neil2, Nek10, Nemp1, Nemp2, Nfatc3, Nfu1, Nfxl1, Ngdn, Nipsnap2, Nlrp3, Nmnat2, Nmt2, Nop58,
Npas2, Npat, Nphs1, Nploc4, Npr3, Nr1d2, Nr2c1, Nr2f2, Nrap, Nt5c2, Nup133, Nup54, Nup58, Nxn, Nxt2, Ociad1, Oog1, Oog2, Oog3, Oog4, Or11l3, Or13d1, Or2a14, Or2a54, Or2a56,
Or52n5, Or5v1, Or5v1b, Or6b2, Or6b2b, Or6b3, Orc5, Osbp2, Osbpl3, Ovgp1, P4ha2, Pam16, Papola, Papolg, Paqr3, Parp12, Parp2, Paxbp1, Pcdh15, Pcif1, Pck1, Pcsk9, Pde11a, Pde6c, Pds5b,
Pdxk, Pdzd2, Pecam1, Pemt, Pfkp, Pgam5, Phf14, Phf23, Phf8, Phtf2, Pias2, Pip4p1, Pip4p2, Pip5k1a, Plat, Plcb4, Plcd4, Plekha3, Plekha5, Plk2, Pls1, Pls3, Pnma8a, Pola2, Pot1a,
Pot1b, Pou2f1, Ppm1a, Ppp1cc, Ppp1r12a, Ppp2r2a, Ppp2r2c, Ppp3cc, Ppp4r3a, Ppp6r3, Pptc7, Pramel1, Pramel11, Pramel12, Pramel13, Pramel14, Pramel15, Pramel16, Pramel17, Pramel39-ps, Pramel4, Pramel48, Pramel5, Pramel52-ps, Pramel55,
Pramel6, Pramel7, Prkaa1, Prkce, Prkd3, Prkra, Prlr, Prmt9, Prokr2, Prpf39, Prrg3, Prss55, Psip1, Psmc6, Psmd6, Ptbp2, Ptpa, Ptpn3, Pwp1, Rab11fip2, Rab12, Rabep1, Rad1, Radx, Rai14,
Ralgds, Ralgps2, Rapgef6, Rapsn, Rars1, Rasgef1c, Rbbp9, Rbfox2, Rbfox3, Rbm24, Rbm33, Rbm38, Rbm47, Rbpj, Rc3h1, Rcan2, Rcn2, Rcor3, Reck, Recql5, Repin1, Rfx7, Rgs6, Rhbdd3, Ric3,
Rictor, Rif1, Rimbp2, Rint1, Riok3, Rmp64, Rnaseh2b, Rnf115, Rnf216, Rnf40, Robo2, Rora, Rpl34, Rps6ka5, Rragb, Rsbn1l, Rtn1, Ruvbl1, S100a10, Samd3, Sap18, Sap18b, Saxo6, Sbf2, Scaf8,
Scarb1, Scgb1c1, Scyl2, Sdk2, Sec14l1, Sec24b, Sec61a2, Senp1, Senp5, Senp6, Serinc4, Serpinb6a, Serpinb6b, Serpinb6c, Serpinb6d, Serpinb6e, Serpinh1, Sertad4, Sesn3, Sgms1, Sh2d4b, Sh3gl1, Shank2, Shmt2, Siah1a,
Siah1b, Sin3a, Slain2, Slc12a1, Slc12a7, Slc17a2, Slc22a12, Slc25a12, Slc25a25, Slc25a36, Slc36a4, Slc38a10, Slc4a7, Slc5a3, Slc6a7, Slco1c1, Smad4, Smarca1, Sned1, Snrpa1, Snx27, Sos1, Sp3, Spaca3, Spats2l,
Spdef, Srarp, Srl, Srp54a, Srp54b, Srp54c, Srpra, Ssxa1, Ssxb1, Ssxb10, Ssxb13, Ssxb2, Ssxb3, Ssxb5, Ssxb6, Ssxb8, Ssxb9, Stag2, Stambp, Stap2, Stat1, Steep1, Stip1, Stk33, Stxbp3,
Suds3, Sult4a1, Sult5a1, Supv3l1, Suz12, Sync, Tada1, Taf7l, Taf7l2, Taok3, Tapt1, Tars3, Tbc1d4, Tbcel, Tbk1, Tbx18, Tcerg1, Tcf12, Tektip1, Tent2, Tex13a, Tex13b, Tex2, Tgfbr3, Tgm7,
Thap12, Thsd4, Timm21, Tlcd2, Tm2d3, Tmc2, Tmem170b, Tmem95, Tmprss11a, Tmx4, Tnc, Tnfrsf1b, Tnfsf11, Tnks, Tnni3k, Tnrc6c, Top2b, Tra2b, Traf3ip2, Traf5, Trappc11, Trappc3l, Trdmt1, Trex1, Trf,
Trim13, Trim33, Trim61, Triml2, Trit1, Trmt11, Trp53rka, Trp53rkb, Trp63, Trpc1, Trpm3, Tshz2, Ttc21b, Ttc32, Ttc39a, Tubg2, Tubgcp3, Twist2, Txn1, Uba5, Ubap2l, Ubash3a, Ube2e1, Ube2f, Ube2q2,
Ubfd1, Ubr3, Ufd1, Ugt2a2, Uhrf2, Ulbp1, Upk1a, Uprt, Usp14, Usp30, Usp47, Usp48, Uspl1, Uvrag, Uvssa, Vamp4, Vezf1, Vezt, Vps28, Vps37a, Vps45, Vstm2a, Vwa5b2, Vwc2l, Wdfy4,
Wdr36, Wdr64, Xpnpep3, Xpo4, Xrn1, Yaf2, Yars1, Zbtb22, Zbtb5, Zc3h11d, Zdhhc11, Zdhhc17, Zdhhc18, Zfhx2, Zfp280d, Zfp322a, Zfp326, Zfp451, Zfp46, Zfp462, Zfp516, Zfp638, Zfp639, Zfp764, Zfp764l1,
Zfp791, Zfp839, Zfp9, Zhx1, Zmym2, Zmym4, Zmynd8, Zng1, Zup1, Zyg11b

Transcription factor: Hsf2 (heat shock factor 2)
